SMURF2 (SMAD specific E3 ubiquitin protein ligase 2)
Homo sapiens, RegNetwork

Targets (82):
ABRAXAS2 ACBD3 ACOX3 ANAPC5 ARHGAP5 ASH2L CANX CSF1R CUEDC1 DAB2 DAZAP2 DGCR2 EGFR EPHA1 ERBB3 ERBB4 FGFR2 FGFR3 FGFR4 FKBP4 FLNB FLT1 GNG2 HDGFL3 IGF1R
ING2 IRF3 IRF8 KDR KIT KLF5 LAPTM5 MET NEK6 NKIRAS1 NRAS NTRK1 PDGFRA PPID PRICKLE1 PRICKLE2 RAB13 RAB14 RAB17 RAB22A RAB25 RAN RAP1B RASD2 RASL12
RET RHOD RNF11 RNF111 RNF2 RPS27A RRAS2 RUNX3 SF3A2 SKIL SMAD1 SMAD2 SMAD3 SMAD5 SMAD6 SMAD7 SMAP1 SMURF2 SNRNP70 SOCS6 SPART SRSF4 TFPI2 TGFBR1 TGFBR2
TMEM139 TNPO3 TRAF2 TRAF4 TSSK4 TXNIP ZBTB44
